Organism: Homo sapiens
Source: Harmonizome dataset DISEASES Text-mining Gene-Disease Association Evidence Scores
Set type: disease
Association: gene-disease associations from automated text-mining of biomedical literature
Measurement: association by text-mining

Genes (154):
APTX SETX CBS COPS2 NPHP1 PIK3R5 TMEM216 MDFIC MRE11 TMEM231 GRN PARP11 ZNF280D NPHP4 TTPA MAPT SACS FOXP2 ATCAY INPP5E PNKP CRACR2A ATM ATP13A4 PAPOLG
AFP CC2D2A LIG3 TSPAN9 XRCC1 AHI1 TRIM15 PCBD1 TRIM10 TRIM26 LIG1 B3GALNT2 ATP8A2 MECP2 NPHP3 COQ8A RNASEH1 FUS KIAA0319 DDX19B GBA1 TARDBP LIG4 GRID2 BCO1
DEDD APPL1 ELP4 XRCC4 ARL13B PPP1R3A GALT TWNK ERC1 CNTNAP2 TREX1 STX6 POLG DARS2 SYNJ1 MOBP C9orf72 CNTNAP1 AFG3L2 H1-2 EPGN ZFYVE26 TMEM67 ZNF501 ZNF569
ZNF629 ZNF763 TMEM106B ZNF44 SMUG1 BCL6B SLC20A2 CRPPA ADGRG1 RAI1 POLD1 NCS1 SERPINA6 ATXN3 PNMA2 ZNF436 OFD1 PNMA1 DNAAF4 GCH1 TCF12 SLC6A8 GJA3 RD3 MDC1
AKR7A2 SPG11 SIX4 TXNDC9 MRS2 HES2 CHAT CHMP2B PRNP POMT2 VCP APOE CRYAB FGF9 ROBO1 BCL11A FXN RBFOX3 CRABP2 CACNA1C CDKL5 PSEN2 GJB2 ZKSCAN7 NBN
FHIT PKHD1 PSEN1 CAMP GCDH POMT1 CEP290 SLC25A20 MAP1B POMGNT1 ATP1A2 CDR2 RFXANK APEH FOXP1 BCS1L MBP BCHE NAGLU PC NPTX2 PARP1 FKRP CFD YWHAQ
INA ELP1 ACHE ENO2

Gene set: apraxia
An agnosia that is a loss of the ability to map out physical actions in order to repeat them in functional activities. (Human Disease Ontology, DOID_0060135)
